5-amino-6-(5-phosphoribosylamino)uracil reductase activity
Candidozyma auris, Gene Ontology annotations

Catalysis of the reaction: 5-amino-6-(5-phosphoribitylamino)uracil + NADP+ = 5-amino-6-(5-phosphoribosylamino)uracil + H+ + NADPH.

Identifier: GO:0008703
Synonyms: 5-amino-6-(5'-phosphoribosylamino)uracil reductase activity
Parent terms: is a oxidoreductase activity, acting on the CH-OH group of donors, NAD or NADP as acceptor
Aspect: molecular function
Evidence codes: IEA electronic annotation

Genes annotated directly (1):
- CJI97_004081: enables, IEA
